# regulation of postsynapse organization

Organism: Sus scrofa
Source: Gene Ontology annotations
Aspect: biological process
Evidence codes: IBA biological aspect of ancestor; IEA electronic annotation

Any process that modulates the physical form of a postsynapse.

Genes annotated directly (3):
- ABHD17A (abhydrolase domain containing 17A, depalmitoylase): involved in, IBA
- ABHD17C (abhydrolase domain containing 17C, depalmitoylase): involved in, IBA
- TANC1 (tetratricopeptide repeat, ankyrin repeat and coiled-coil containing 1): involved in, IBA

Genes annotated directly: involved in, IEA (23):
PLPPR4, DVL1, LRFN2, VPS35, HSPA8, ARF4, VHL, CDC42, CDKL5, NRP2, DGKB, RPS6KA5, PSEN1, WNT5A, SEMA3F, IL1RAPL1, PAFAH1B1, WNT7A, GRID1, DACT1, ADAM10, DISC1, EPHA7

Further genes annotated to more specific terms (48):
ABHD17B, ARHGAP32, ARHGAP33, ARHGAP44, ARHGEF15, CAPRIN1, CAPRIN2, CARMIL3, CASKIN1, CDH2, CDK5R1, CPEB3, CUX2, DCX, DOCK10, EFNA1, EPHA4, FYN, GNA13, GPRASP3, GRID2, IL1RAP, INS, IQSEC2, LRFN4,
LRP4, LRRC4B, LRRK2, LZTS3, MAP1B, MARK1, NAE1, NEDD8, NEURL1, NLGN1, PPFIA2, PPP1R9B, PRICKLE1, PTK2B, RAC3, RTN4, RTN4R, S1PR2, SEMA4C, SRCIN1, TANC2, UBE2M, UBE3B

Identifier: GO:0099175
Synonyms: regulation of postsynapse organisation; regulation of postsynapse structure
Parent terms: is a regulation of synapse organization
Regulates: regulates postsynapse organization
Child terms with annotated genes: regulation of dendritic spine morphogenesis (17); regulation of postsynapse assembly (22); regulation of dendritic spine maintenance (4); regulation of postsynaptic density organization (10)
